Organism: Homo sapiens
Source: Probes & Drugs

Targets (4):
- AVPR1A (arginine vasopressin receptor 1A): biochemical pActivity 7.17
- OXTR (oxytocin receptor): cellular pActivity 6.89
- AVPR1B (arginine vasopressin receptor 1B): cellular pActivity 9.22
- AVPR2 (arginine vasopressin receptor 2): biochemical pActivity 8.51

Compound: D[Arg4,Orn8]VP
